Buschke-Ollendorff syndrome
Rattus norvegicus, Rat Genome Database disease ontology annotations

A syndrome characterized by multiple subcutaneous nevi or nodules and osteopoikilosis that has material basis in heterozygous mutation in the LEMD3 gene on chromosome 12q14.3.

Identifier: DOID:0111536
Synonyms: BOS; dermatofibrosis lenticularis disseminata; dermatofibrosis lenticularis disseminata with osteopoikilosis; dermatoosteopoikilosis; disseminated dermatofibrosis with osteopoikilosis; LEMD3-RELATED CONDITION
Parent terms: is a autosomal dominant disease; is a syndrome; is a Isolated Osteopoikilosis
Evidence codes: ISO sequence orthology

Genes annotated directly (2):
- Eln (elastin): ISO PMID:1629625
- Lemd3 (LEM domain containing 3): ISO from CTD; ISO from OMIM; ISO from ClinVar PMID:12749062; 3 more

Shown not to apply (1):
- Lemd3 : no association, ISO PMID:20083694
